Organism: Homo sapiens
Source: ChEA3 tissue library, brain
Content: genes co-expressed with the factor in samples of this tissue

Co-expressed genes (300):
NKTR, GNPDA2, TCF4, MTND1P32, NFIA, MYO3A, DORIP1, MCOLN3, NFIB, RP11-19G24.2, EOMES, SOX4, FCRL5, BCL11A, CCDC150, PNPLA5, ZFAND6, PTBP2, RBM44, SLC5A1, ZNF286A, ZNF451, LCOR, PHIP, CTD-2266L18.1,
MARCHF6, RP11-462B18.1, BCL11B, TECRL, PHLDA1, ETNK1, STAT5A, CREB5, UBE2Q2P1, OR4A14P, DPYSL2, TMEM33, PGAP1, EIF4EP1, CELF2, CSNK1A1, POTEC, DTD2, SRGAP2B, FOXG1, LHX2, ALPK1, SOX11, KLF8, C2orf92,
KLHL28, PUM2, FASTKD1, OLA1P3, C4BPB, RIMKLB, TMC2, CCDC169, POGZ, SCART1, TRA2A, NPFF, ANKRD10, RDH16, EIF4E, APOL4, TUBGCP5, MPPED2, ZNF292, NLRP11, SPP2, SYNE2, ARID2, GCSAML, DNTTIP2,
PAFAH1B2, RP11-365D9.1, CRB1, KNL1, AL138479.3, RFTN2, TMEM131, TAX1BP1, TPTE2P2, POLI, LINC02898, CYSRT1, WHAMMP3, BNIP3L, STMN1, SLFN12L, BSND, TPRXL, LDHAL6CP, ELK4, GADL1, TOB1, THUMPD1, CEP85L, H3-3B,
ASPA, SMIM22, ZNF286B, RASEF, MCOLN2, NEUROD6, ARF6, ZNF518B, OR52N3P, MRPL42, DCLRE1C, TCF12, RP11-455G16.1, MMS22L, LBX2, ATP10B, DDX5, BAG4, PCMTD2, STRN3, OGA, C6orf62, LDHC, SLC22A25, KAT6B,
TPH2, PFN2, SULT2A1, NIBAN3, SBNO1, PGBD2, SPATA6L, AKR1B15, ZNF471, CCND2, TIGD1, INSR, SRGAP2C, TBL1XR1, TTBK2, GLB1L3, CBX5, ASB4, SRSF6, RAB3D, TCAF2, GLYATL1, CASP2, AASS, EPN3,
CYSLTR1, KMT2E, AGO3, HBP1, ASTN2, TSC22D2, TOGARAM2, LHFPL5, AGO1, ARID1B, ZNF493, KCNE4, INSL6, TMEM182, BEST3, NXNL2, RP11-572P18.1, NUPR2, TIA1, HEY1, ZNF548, TUBA1A, TMEM41B, UBA3, AMER2,
ANKUB1, PRAMEF19, SSBP2, RP11-409K15.1, OTUD6A, PDE6A, ANP32E, CLK1, PAN3, RP11-749H20.3, HTN1, RO60, NOS1, ACTR3C, CENPC, NEURL3, CHD7, C9orf72, FTH1P25, ZC3H11D, AC013268.3, CTD-2206N4.4, PPIP5K2, C3orf70, NUDT16L2P,
RP1-76C18.1, ORC4, RP11-153M7.3, REXO1L1P, KLRG1, CFAP69, AP002962.1, TMEM150B, GLCCI1, FSD1L, NECTIN4, EYA3, ARHGAP15, GPBP1, BROX, SPTLC3, CEP15, MTPAP, ZNF638, ZNF277, PPP1CB, FRK, INO80D, THOC2, RP11-646I6.3,
LCLAT1, ITGB8, TLK1, GPR137C, OPRM1, FAM171B, ASB3, MAPK1IP1L, CSF3R, HDAC9, PTEN, SOX9, CLN5, AEBP2, PARP15, EPPIN, LAT, PDS5B, TCF23, CCDC66, ACSM2A, LAX1, CCDC122, CTD-2554C21.2, PHC3,
KCNA7, RMDN1, BAZ2B, SFT2D2, SRSF10, KCNH7, PSMD12, PTPRVP, ELAVL4, PHTF2, MORC4, NSUN6, TEX35, ABCC9, PTGR3, ZNF662, DCUN1D4, RP11-580P21.1, SHISAL2A, IRF2BP2, UBE2Q2P2, CALB2, SLC35F1, VEZT, IGFL2,
DYNAP, ST18, TMX3, OCLN, DISP3, ZFPM2, ANXA13, TNNI1, ABCA1, FBXO15, NBPF8, BNIP2, AL023806.1, RBPJ, AC020550.7, ZBTB44, LRRC25, NUDT3, STON2, EYS, SLCO5A1, HTRA4, ACSM2B, ZNF644, PCMTD1

Transcription factor: SMAD9 (SMAD family member 9)
